Organism: Homo sapiens
Source: Enrichr library DisGeNET
Set type: genes associated with a disease
Resource: https://www.disgenet.org

Genes (12):
- PRKAG2 (protein kinase AMP-activated non-catalytic subunit gamma 2)
- MTX1 (metaxin 1)
- MECOM (MDS1 and EVI1 complex locus)
- LINC01991 (long independently transcribed non-coding RNA 1991)
- GNAS (GNAS complex locus)
- GBA1LP (glucosylceramidase beta 1 like, pseudogene)
- PAX8 (paired box 8)
- SLC14A2 (solute carrier family 14 member 2)
- HECTD4 (HECT domain E3 ubiquitin protein ligase 4)
- BCAS3 (BCAS3 microtubule associated cell migration factor)
- WDR72 (WD repeat domain 72)
- UNCX (UNC homeobox)

Gene set: Blood urea nitrogen measurement
